GSK3A
Homo sapiens, miEAA, NPInter mature

microRNAs (57):
hsa-miR-373-3p, hsa-miR-892c-3p, hsa-miR-1275, hsa-miR-323b-3p, hsa-miR-1306-3p, hsa-miR-3202, hsa-miR-191-3p, hsa-miR-32-3p, hsa-miR-545-3p, hsa-miR-3190-5p, hsa-miR-892a, hsa-miR-1236-3p, hsa-miR-887-3p, hsa-miR-1908-5p, hsa-miR-139-3p, hsa-miR-134-5p, hsa-miR-3189-3p, hsa-miR-200c-3p, hsa-miR-149-3p, hsa-miR-92a-2-5p, hsa-miR-3184-5p, hsa-miR-335-3p, hsa-miR-636, hsa-miR-4260, hsa-miR-3151-5p,
hsa-miR-663a, hsa-miR-423-3p, hsa-miR-486-3p, hsa-miR-133b, hsa-miR-3125, hsa-miR-411-3p, hsa-miR-216a-3p, hsa-miR-652-3p, hsa-miR-890, hsa-miR-3681-3p, hsa-miR-212-5p, hsa-miR-106a-3p, hsa-miR-192-3p, hsa-miR-20b-3p, hsa-miR-28-3p, hsa-miR-708-3p, hsa-miR-641, hsa-miR-4283, hsa-miR-3139, hsa-miR-31-5p, hsa-miR-382-5p, hsa-miR-4676-3p, hsa-miR-1224-3p, hsa-miR-3180-3p, hsa-miR-4290,
hsa-miR-532-3p, hsa-miR-1182, hsa-miR-147b-3p, hsa-miR-744-3p, hsa-miR-3196, hsa-miR-4318, hsa-miR-431-5p
